# interleukin-1-mediated signaling pathway

Organism: Danio rerio
Source: Gene Ontology annotations
Aspect: biological process
Evidence codes: IBA biological aspect of ancestor

The series of molecular signals initiated by interleukin-1 binding to its receptor on the surface of a target cell, and ending with the regulation of a downstream cellular process, e.g. transcription.

Genes annotated directly (2):
- irak1 (interleukin 1 receptor associated kinase 1): involved in, IBA
- irak3 (interleukin 1 receptor associated kinase 3): involved in, IBA

Identifier: GO:0070498
Synonyms: IL-1-mediated signaling pathway; interleukin-1-mediated signalling pathway
Parent terms: is a cytokine-mediated signaling pathway; part of cellular response to interleukin-1
